SB-217360
Homo sapiens, Probes & Drugs

Targets (18):
- SIK3 (SIK family kinase 3): inhibitor; biochemical pActivity 5.84
- MAPK13 (mitogen-activated protein kinase 13): biochemical pActivity 6.72
- CSNK1E (casein kinase 1 epsilon): inhibitor; biochemical pActivity 6.21
- PSMC3 (proteasome 26S subunit, ATPase 3): inhibitor; biochemical pActivity 5.92
- MAPKAPK2 (MAPK activated protein kinase 2): inhibitor; biochemical pActivity 7.08
- MAPK14 (mitogen-activated protein kinase 14): biochemical pActivity 6.72
- MAPK12 (mitogen-activated protein kinase 12): biochemical pActivity 6.72
- TGFBR2 (transforming growth factor beta receptor 2): inhibitor; biochemical pActivity 5.94
- PKN3 (protein kinase N3): inhibitor; biochemical pActivity 6.67
- CSNK1D (casein kinase 1 delta): inhibitor; biochemical pActivity 7.39
- PIK3CD (phosphatidylinositol-4,5-bisphosphate 3-kinase catalytic subunit delta): inhibitor; biochemical pActivity 6.94
- CIT (citron rho-interacting serine/threonine kinase): inhibitor; biochemical pActivity 6.03
- PRKX (protein kinase cAMP-dependent X-linked catalytic subunit): inhibitor; biochemical pActivity 7.11
- CSNK1A1 (casein kinase 1 alpha 1): inhibitor; biochemical pActivity 7.01
- MAPK9 (mitogen-activated protein kinase 9): inhibitor; biochemical pActivity 6.28
- RAF1 (Raf-1 proto-oncogene, serine/threonine kinase): biochemical pActivity 5.89
- MAPK11 (mitogen-activated protein kinase 11): biochemical pActivity 6.72
- RIPK2 (receptor interacting serine/threonine kinase 2): inhibitor; biochemical pActivity 7.0
